Set: PC(20:4(5Z,8Z,11Z,14Z)/20:5(5Z,8Z,11Z,14Z,17Z))
Species: Homo sapiens
Database: Harmonizome dataset HMDB Metabolites of Enzymes
Link: http://www.hmdb.ca/metabolites/HMDB08445
Set type: metabolite
Association: protein-metabolite associations by manual literature curation
Measurement: association by literature curation

Genes (77):
ABCB4, APOA5, ARFGAP1, ATP10A, ATP10B, ATP10D, ATP11A, ATP11B, ATP11C, ATP8A1, ATP8A2, ATP8B1, ATP8B2, ATP8B3, ATP8B4, ATP9A, BDH1, CEPT1, CHKA, CHPT1, CLC, LCAT, LPCAT1, LPCAT2, LPCAT3,
LRAT, LYPLA1, LYPLA2, MOGAT2, PCTP, PCYT1A, PCYT1B, PEBP1, PEBP4, PEMT, PITPNA, PITPNB, PITPNM1, PITPNM2, PITPNM3, PLA2G10, PLA2G12A, PLA2G12B, PLA2G15, PLA2G1B, PLA2G2A, PLA2G2C, PLA2G2D, PLA2G2E, PLA2G2F,
PLA2G3, PLA2G4A, PLA2G4B, PLA2G4C, PLA2G4D, PLA2G4E, PLA2G4F, PLA2G5, PLA2G6, PLB1, PLCD3, PLD1, PLD2, PLD3, PLD4, PLD6, PLSCR1, PLSCR2, PLSCR3, PLSCR4, PLSCR5, PLTP, PNPLA6, PTDSS1, SCGB1A1,
SGMS1, SGMS2
